in utero embryonic development
Homo sapiens, miEAA, miRPathDB GO Biological process mature

microRNAs (35):
- hsa-miR-138-5p
- hsa-miR-429
- hsa-miR-497-5p
- hsa-miR-451a
- hsa-miR-5003-5p
- hsa-miR-219a-5p
- hsa-miR-378a-3p
- hsa-miR-140-5p
- hsa-miR-203a-3p
- hsa-miR-18a-5p
- hsa-miR-101-3p
- hsa-miR-3153
- hsa-miR-200b-3p
- hsa-miR-206
- hsa-let-7b-5p
- hsa-miR-6739-5p
- hsa-miR-34a-5p
- hsa-miR-33a-5p
- hsa-miR-128-3p
- hsa-miR-33b-5p
- hsa-miR-6733-5p
- hsa-miR-133b
- hsa-miR-199a-5p
- hsa-miR-339-3p
- hsa-miR-199b-5p
- hsa-miR-22-3p
- hsa-miR-19a-3p
- hsa-miR-132-3p
- hsa-miR-21-5p
- hsa-miR-424-5p
- hsa-miR-518c-3p
- hsa-miR-200c-3p
- hsa-miR-27a-3p
- hsa-miR-574-3p
- hsa-miR-200a-3p
